Gene set: Heme biosynthesis
Species: Homo sapiens
Database: Harmonizome dataset Reactome Pathways 2024
Link: https://reactome.org/PathwayBrowser/#/R-HSA-189451
Set type: pathway
Association: protein-pathway associations from curated pathways
Measurement: association by literature curation

Genes (14):
- UROD (uroporphyrinogen decarboxylase)
- COX10 (cytochrome c oxidase assembly factor heme A:farnesyltransferase COX10)
- ALB (albumin)
- FECH (ferrochelatase)
- FLVCR1 (FLVCR choline and heme transporter 1)
- UROS (uroporphyrinogen III synthase)
- COX15 (cytochrome c oxidase assembly factor COX15)
- HMBS (hydroxymethylbilane synthase)
- ABCG2 (ATP binding cassette subfamily G member 2 (JR blood group))
- ALAS1 (5'-aminolevulinate synthase 1)
- ALAD (aminolevulinate dehydratase)
- PPOX (protoporphyrinogen oxidase)
- ALAS2 (5'-aminolevulinate synthase 2)
- CPOX (coproporphyrinogen oxidase)
